Reticulate acropigmentation of Kitamura
Homo sapiens, Orphanet rare diseases and associated genes

A rare, genetic, hyperpigmentation of the skin disease characterized by childhood to adulthood-onset of reticulate, slightly depressed, sharply demarcated, brown, macular skin lesions without hypopigmentation, affecting the dorsa of the hands and feet, and, occasionally, progressing to involve limbs, neck, forehead and/or trunk. Interrupted dermatoglyphics and palmoplantar pits may be additionally observed. Histologically, hyperpigmented lesions show slightly elongated and thinned rete ridges, mild hyperkeratosis without parakeratosis and absence of incontinentia pigmenti.

Identifier: ORPHA:178307
Parent terms: is a Genetic hyperpigmentation of the skin; is a Hyperpigmentation of the skin

Associated genes (1):
- ADAM10 (ADAM metallopeptidase domain 10): disease-causing germline mutation(s) (loss of function), PMID:23666529
